Phenotype: decreased catalase activity
Species: Mus musculus
Database: Mouse Genome Informatics, Mammalian Phenotype annotations of single-gene genotypes
Description: reduced ability to catalyze the reaction: 2 hydrogen peroxide = O2 + 2 H2O
Identifier: MP:0011594
Synonyms: decreased bacterial catalase-peroxidase activity; decreased caperase activity; decreased CAT; decreased catalase reaction; decreased catalase-peroxidase activity; decreased equilase activity
Parent terms: is a abnormal catalase activity; is a decreased peroxidase activity

Genes whose perturbation gives this phenotype (2):
- Mir144 (microRNA 144): Mir144/Mir451a<tm1.1Mjwe>/Mir144/Mir451a<tm1.1Mjwe> PMID:20679398
- Mir451a (microRNA 451a): Mir144/Mir451a<tm1.1Mjwe>/Mir144/Mir451a<tm1.1Mjwe> PMID:20679398
